immunodeficiency 31C
Mus musculus, Alliance of Genome Resources disease annotations

A primary immunodeficiency disease characterized by onset in infancy or childhood of chronic mucocutaneous candidiasis and increased IFNG activation that has material basis in heterozygous gain of function mutation in the STAT1 gene on chromosome 2q32.2.

Identifier: DOID:0111946
Synonyms: autoimmune enteropathy and endocrinopathy-susceptibility to chronic infections syndrome; autosomal dominant immunodeficiency 31C; CANDF7; familial candidiasis 7; IMD31C
Parent terms: is a autosomal dominant disease; is a chronic mucocutaneous candidiasis; is a primary immunodeficiency disease
Evidence codes: IEA electronic annotation

Associated genes (1):
- Stat1 (signal transducer and activator of transcription 1): implicated via orthology, IEA based on STAT1 (Hsa)
